Chromosome 4 short arm deletion
Homo sapiens, Enrichr library Rare Diseases AutoRIF Gene Lists

Set type: genes associated with a disease
Resource: https://amp.pharm.mssm.edu/geneshot/

Genes (11):
- CDKN2A (cyclin dependent kinase inhibitor 2A)
- CRMP1 (collapsin response mediator protein 1)
- FRG1 (FSHD region gene 1)
- HELT (helt bHLH transcription factor)
- LETM1 (leucine zipper and EF-hand containing transmembrane protein 1)
- MSX1 (msh homeobox 1)
- NSD2 (nuclear receptor binding SET domain protein 2)
- PIGG (phosphatidylinositol glycan anchor biosynthesis class G (EMM blood group))
- SLBP (stem-loop histone mRNA binding protein)
- SLC25A4 (solute carrier family 25 member 4)
- SORCS2 (sortilin related VPS10 domain containing receptor 2)
